PMC4641642-pone.0142229.s010.xls-JUN-GeneSymbol JUN
Homo sapiens, Enrichr library Rummagene transcription factors

Study: PMC4641642
Set type: gene sets mined from supplementary tables of open-access papers
Resource: https://rummagene.com/

Genes (91):
- ADAMTS1 (ADAM metallopeptidase with thrombospondin type 1 motif 1)
- ADIPOR1 (adiponectin receptor 1)
- ANXA3 (annexin A3)
- ATF3 (activating transcription factor 3)
- BACH1 (BTB domain and CNC homolog 1)
- BCL10 (BCL10 immune signaling adaptor)
- BMERB1 (bMERB domain containing 1)
- CALD1 (caldesmon 1)
- CAP2 (cyclase associated actin cytoskeleton regulatory protein 2)
- CAPN2 (calpain 2)
- CASD1 (CAS1 domain sialic acid O acetyltransferase 1)
- CCN1 (cellular communication network factor 1)
- CHEK2 (checkpoint kinase 2)
- CISD1 (CDGSH iron sulfur domain 1)
- CKS1B (CDC28 protein kinase regulatory subunit 1B)
- COPB2 (coat protein complex I subunit beta 2)
- CREB3L2 (cAMP responsive element binding protein 3 like 2)
- CSDC2 (cold shock domain containing C2)
- DDIT4 (DNA damage inducible transcript 4)
- DDR1 (discoidin domain receptor tyrosine kinase 1)
- DIAPH1 (diaphanous related formin 1)
- DTL (denticleless E3 ubiquitin protein ligase adapter)
- DUSP10 (dual specificity phosphatase 10)
- EFNA1 (ephrin A1)
- EIF4E (eukaryotic translation initiation factor 4E)
- ENTPD7 (ectonucleoside triphosphate diphosphohydrolase 7)
- ETFA (electron transfer flavoprotein subunit alpha)
- GLI1 (GLI family zinc finger 1)
- GLS (glutaminase)
- GOT1 (glutamic-oxaloacetic transaminase 1)
- GPR87 (G protein-coupled receptor 87)
- GPX1 (glutathione peroxidase 1)
- GSPT1 (G1 to S phase transition 1)
- GYPC (glycophorin C (Gerbich blood group))
- H2AC18 (H2A clustered histone 18)
- H2AC19 (H2A clustered histone 19)
- H2AC4 (H2A clustered histone 4)
- H2AC8 (H2A clustered histone 8)
- H2BC13 (H2B clustered histone 13)
- H2BC5 (H2B clustered histone 5)
- HK2 (hexokinase 2)
- IGFBP6 (insulin like growth factor binding protein 6)
- IL4R (interleukin 4 receptor)
- ILF2 (interleukin enhancer binding factor 2)
- INTS7 (integrator complex subunit 7)
- ISG20 (interferon stimulated exonuclease gene 20)
- ITGA2 (integrin subunit alpha 2)
- ITPKC (inositol-trisphosphate 3-kinase C)
- JPT1 (Jupiter microtubule associated homolog 1)
- JUN (Jun proto-oncogene, AP-1 transcription factor subunit)
- KAT6B (lysine acetyltransferase 6B)
- KRT19 (keratin 19)
- LAMB3 (laminin subunit beta 3)
- LAPTM4A (lysosomal protein transmembrane 4 alpha)
- LTBP3 (latent transforming growth factor beta binding protein 3)
- MAP2K3 (mitogen-activated protein kinase kinase 3)
- MRPS11 (mitochondrial ribosomal protein S11)
- MRPS30 (mitochondrial ribosomal protein S30)
- MT1X (metallothionein 1X)
- MT2A (metallothionein 2A)
- NCBP1 (nuclear cap binding protein subunit 1)
- NEK2 (NIMA related kinase 2)
- NR2F1 (nuclear receptor subfamily 2 group F member 1)
- OAS1 (2'-5'-oligoadenylate synthetase 1)
- OXSR1 (oxidative stress responsive kinase 1)
- PAK1 (p21 (RAC1) activated kinase 1)
- PDE2A (phosphodiesterase 2A)
- PLAU (plasminogen activator, urokinase)
- PLEK2 (pleckstrin 2)
- PLOD2 (procollagen-lysine,2-oxoglutarate 5-dioxygenase 2)
- PLS1 (plastin 1)
- RAB5IF (RAB5 interacting factor)
- RPA3 (replication protein A3)
- RPN2 (ribophorin II)
- RRM2 (ribonucleotide reductase regulatory subunit M2)
- S100A6 (S100 calcium binding protein A6)
- SERP1 (stress associated endoplasmic reticulum protein 1)
- SLC20A1 (solute carrier family 20 member 1)
- SP140 (SP140 nuclear body protein)
- SP140L (SP140 like nuclear body protein)
- STAT5B (signal transducer and activator of transcription 5B)
- TAGLN2 (transgelin 2)
- TFE3 (transcription factor binding to IGHM enhancer 3)
- TNFAIP1 (TNF alpha induced protein 1)
- TOM1L1 (target of myb1 like 1 membrane trafficking protein)
- TUBG2 (tubulin gamma 2)
- TXNIP (thioredoxin interacting protein)
- VAMP5 (vesicle associated membrane protein 5)
- VIM (vimentin)
- YAP1 (Yes1 associated transcriptional regulator)
- ZSCAN26 (zinc finger and SCAN domain containing 26)
